Organism: Homo sapiens
Source: ChEA3 tissue library, pancreas
Content: genes co-expressed with the factor in samples of this tissue

Co-expressed genes (300):
HOXA9, KRT19P3, RHOF, MET, ACSL5, RPE65, OSBPL3, GJB3, KRT8P37, KRT19, HOXA7, KRT18P44, PCSK9, CREG2, KRT8P23, RP11-184C23.1, DDX27, TINAGL1, ALDH1A3, HOXA6, RP11-64D22.5, FERMT1, KNTC1, KRT8P24, TICRR,
MKI67, ADGRF1, KRT8P4, DOCK5, GJB4, KRT8P9, KRT18P45, FBXW10B, CHAF1A, DTX2, EZR, KRT8P21, NR2F2, CIT, PORCN, KRT8P19, DDX11, SNX5, CDA, HOXB6, INCENP, KLK9, HOXA13, MPZL2, IQGAP3,
KRT19P2, GALNT5, KRT8P40, KLF5, JADE2, SLCO3A1, CEP72, KRT18P9, RBMS2, BCL9L, PRR11, DUSP6, FOXL1, B3GNT3, MYO1E, PLCB3, RPL37P3, RCCD1, TMEM139, ITPK1, PIWIL1, EFEMP1, TRIM15, SLC52A3, NUP62CL,
B3GALT5, MGAT4B, KRT8P7, RP11-201O14.2, IL18, EPHA2, INPP4B, GSDMC, ATAD2, ARHGAP11B, SMAD6, EFHD2, PLEK2, FANCI, FAM111A, HOXA11, MT-CO1, GPR39, KRT89P, MYOF, LIPM, ELF4, AMIGO2, GNA15, AC234582.2,
FAM3C, SAPCD2, ACTMAP, PTBP1P, AXL, BRD9, COASY, PRR15, FAM111B, ARHGAP23P1, KIF18B, UPK3B, DCBLD2, SACK1H, SLC29A2, FGFBP1, PLAU, PKMP5, UNC93B4, STYK1, CENPF, KRT8P50, PHACTR3, TCOF1, LRRC8A,
CATSPER1, KRT8P1, SLC1A3, SLC16A4, ARHGAP26, KRT8P20, FTSJ1, CCNO, WNT10A, NET1, DDX12P, TRIOBP, KLF4, EPB41L1, STRIP2, GAPDHP55, ATP5F1AP1, SECTM1, AC090094.1, EGFR, KRT8P45, TACC3, BCAR3, TRIM31, SDR16C5,
CAV2, ZNF341, SNX8, ARHGAP23, TTF2, PPARG, SH3BP1, RP11-989E6.13, SPTLC2, GREB1L, PIF1, ADGRE5, ADAM8, AC124944.4, KRT18P51, GPR87, CCDC14, RP11-382A18.3, ACSF2, UNC93B1, PAX9, ATP5MC1P6, RP11-8L18.3, ABHD17C, HNRNPA1P33,
SCDP1, NPBWR1, IL15RA, SCNN1A, CAST, POLE, POLQ, WIPF2, GATA3, KRT7, HRCT1, RP11-5N19.3, BCAN, FOXC1, TGFBR2, PLAT, CEP250, CRYBG1, S100A16, ZBTB45P2, IGKV1OR-3, KRT8P6, F3, PEDS1-UBE2V1, ATAD3A,
BMP4, NHSL3, AC243687.1, TAF4, MEAK7, KRT8, GPRC5A, PLAAT4, HOXA3, KRT8P31, CAPN1, SLC1A5, CHST6, PRELID3BP6, LGALS3, TBC1D2, ITPRID2, CYBA, THEM6, E2F7, WNT7B, PABPC1, DDX54, ANKRD22, DHRS3,
PLPP2, LIG1, LMNB1, UNC5A, RP11-551L14.8, HFE, SLFN13, TMEM154, MTBP, KRT8P3, SERPINB5, KRT8P17, CPTP, KRT18P64, BCL2L1, KRT8P44, PRPF6, HOXA2, ERAP2, RP11-493L12.6, EHD1, KRT18P67, TONSL, FHOD3, SFN,
AKAP1, LBHD1, PLEKHA7, KLHDC7A, BLM, SDC1, RP11-22B23.1, ZGRF1, MSX2, FOXQ1, PRC1, KRT18P49, CDC42EP2, CLSPN, ITGA3, UPK2, GRB7, TPSP2, RP11-259P6.3, DROSHA, MORC2, SLC2A1, ALDH3B1, E2F8, PKMP2,
TTLL12, ASPM, SULT2B1, TRIM16, MGME1, RHOD, RP11-253M7.3, MCIDAS, SLC9A2, MOCOS, SULT1A2, NBPF6, TAAR3P, AGRN, KRT18P50, ARHGAP27, KRT18P42, YDJC, EP400, ST13P11, ZBTB45P1, SPINK5, LASP1, LYPD2, CENPE

Transcription factor: HOXA10 (homeobox A10)
